abnormal ciliary body morphology
Rattus norvegicus, Rat Genome Database, Mammalian Phenotype annotations

any structural anomaly of the thickened portion of the vascular tunic, which lies between the choroid and the iris, and is made up of the ciliary muscle and the ciliary processes; the processes radiate from the ciliary muscle and give attachments to ligaments supporting the lens of the eye

Identifier: MP:0005099
Synonyms: ciliary body abnormalities
Parent terms: is a abnormal anterior uvea morphology

Genes whose perturbation gives this phenotype (2):
- Cryba1 (crystallin, beta A1): PMID:26303524
- Tmem67 (transmembrane protein 67): PMID:30705305
